ribonucleotide biosynthetic process
Saccharomyces cerevisiae S288C, Gene Ontology annotations

The chemical reactions and pathways resulting in the formation of a ribonucleotide, a compound consisting of ribonucleoside (a base linked to a ribose sugar) esterified with a phosphate group at either the 3' or 5'-hydroxyl group of the sugar.

Identifier: GO:0009260
Synonyms: ribonucleotide anabolism; ribonucleotide biosynthesis; ribonucleotide formation; ribonucleotide synthesis
Parent terms: is a nucleotide biosynthetic process; is a ribonucleotide metabolic process; is a ribose phosphate biosynthetic process
Child terms with annotated genes: purine ribonucleotide biosynthetic process (49); pyrimidine ribonucleotide biosynthetic process (16); FMN biosynthetic process (1)
Aspect: biological process
Evidence codes: RCA reviewed computational analysis

Genes annotated directly: involved in, RCA (4):
ADE4 ADE8 ADE57 ADE6

Further genes annotated to more specific terms (61):
ADE1, ADE12, ADE13, ADE16, ADE17, ADE2, ADK1, ADK2, ADO1, AMD1, APT1, APT2, ATP1, ATP14, ATP15, ATP16, ATP17, ATP18, ATP19, ATP2, ATP20, ATP3, ATP4, ATP5, ATP6,
ATP7, ATP8, CDD1, CYR1, DAS2, FCY1, FMN1, FUR1, GUA1, GUK1, HPT1, IMD2, IMD3, IMD4, MCO10, NCA3, OLI1, RNR1, RNR2, RNR3, RNR4, SNZ2, TIM11, URA1, URA10,
URA2, URA3, URA4, URA5, URA6, URA7, URA8, URH1, URK1, XPT1, YNK1
